Organism: Mus musculus
Source: Rat Genome Database disease ontology annotations
Evidence codes: IAGP association of genotype and phenotype; ISO sequence orthology

Genes annotated directly (1):
- Map1b (microtubule-associated protein 1B): IAGP from MouseDO; ISO from OMIM; ISO from ClinVar PMID:25741868

Disease: autosomal dominant nonsyndromic deafness 83
An autosomal dominant nonsyndromic deafness that has material basis in heterozygous mutation in the MAP1B gene on chromosome 5q13.
Identifier: DOID:0070609
Synonyms: DEAFNESS, AUTOSOMAL DOMINANT 83; DFNA83; HEARING LOSS, AUTOSOMAL DOMINANT 83
Parent terms: is a autosomal dominant nonsyndromic deafness
